Organism: Homo sapiens
Source: Probes & Drugs

Targets (5):
- HSD17B10 (hydroxysteroid 17-beta dehydrogenase 10): biochemical pActivity 4.4
- RORC (RAR related orphan receptor C): biochemical pActivity 5.4
- TGR: biochemical pActivity 4.4
- LMNA (lamin A/C): biochemical pActivity 4.95
- ALDH1A1 (aldehyde dehydrogenase 1 family member A1): biochemical pActivity 4.4

Compound: WAY-625610
